FOXN3 (forkhead box N3)
Homo sapiens, ChEA3 tissue library, all tissues

Content: genes co-expressed with the factor in samples of this tissue

Co-expressed genes (300):
CCDC69, LMOD1, BMS1P3, SYNM, KLF13, AKAP13, UTRN, TBC1D2B, SNTB1, MYO18A, SLC12A6, YTHDF3, PBX2, RP11-382B18.5, FHL1, NFATC3, RP11-123K3.4, OR2C3, SSH2, DDX17, LNPEP, EP300, PCBP2, SMG1, WDTC1,
TNS1, SUN2, PDPR, SVIL, SYNE3, PPTC7, SSPN, MEF2D, AC131097.4, ZNF106, AFF1, SNRK, MCL1, PCNX1, HIPK3, RERE, DOCK2, HAPSTR1, RP11-403I13.4, ITPR2, NCKAP1L, WNK1, RP11-903H12.5, CREBBP, IKZF1,
NEURL4, KIZ, FOXO4, KDM2A, ZNF710, DOCK8, OBSCN, ARHGEF6, CCDC88C, RAPGEF1, KDM7A, MBNL1, PGAM2, MYBPC1, HCG27, SP1, CYTH1, PARGP1, WIPF1, MYOM3, KIAA0040, FRY, AKNA, DES, FYCO1,
AL365273.1, ST6GAL1, ROCK1, MARF1, RIC1, NIBAN1, TXLNB, PPP1R12B, HERC1, SORL1, AC027682.1, MLYCD, TAOK1, JARID2, ZSWIM8, VPS11, KHNYN, RALGAPA2, MAP3K1, MYCBP2, CFLAR, SORBS1, RPS6KA3, MED13L, CMYA5,
TRIM71, PDPK1, H6PD, FAM53B, PLCB2, PPP1R9B, RP11-106M3.2, PER1, RBL2, COQ8A, PLEKHA2, STAC3, NOP53, RP11-343C2.9, ZBED1, DDX6, EIF4EBP2, TEP1, DOCK11, STAT5B, CTD-2547E10.6, APBB1IP, RYR1, EHBP1L1, PALMD,
STRN, IGF2R, PPP2R2D, ITGAL, VPS13D, TTN, NIN, STARD5, TXNIP, ZNF592, NFAT5, MYOT, SCN4A, A2M, BMF, CSPG4P13, NLRC5, ETS1, IRAK3, TBC1D14, FMNL1, CELF2, MAP3K3, LMOD2, STK4,
PINK1, SRRM2, TGOLN2, PARVG, ASXL2, YBX3, RHOQ, UGP2, CTDSP2, JMJD1C, TRDN, MLLT6, PPP1R2, MBNL3, COX6A2, PPP1R3B, HIVEP2, MTMR10, LRRFIP1, SCAF8, ATP2A1, TBC1D1, TRANK1, SYNPO, STYXL2,
LAMA2, KIF13A, SEC14L1, USP24, CTB-133G6.1, XIRP2, GOLGA8M, NUMA1, IQSEC1, KLF9, BAZ2A, TRAPPC10, PTPRC, DDI2, CBL, DGKD, C10orf71, CAPN3, KLF2, RNF169, PPP1R3A, KDM3B, RP11-885B4.2, SAMHD1, ATM,
FNBP1, MACF1, ADCY7, BICRAL, OGFRL1, TLN1, RBMS1, ALPK3, RIN3, HMCN2, SOS2, HDAC4, SERTM2, HHLA1, RORA, RP11-766F14.2, MYOM1, CDKN1B, DPP8, RIPOR2, KAT6A, PDE7A, WFIKKN2, BLTP1, USP13,
FITM1, RHOXF1P1, SMTNL1, HECA, GPD1L, WDR81, CERS6, LDC1P, TMC8, LRRC14B, TRAK1, SPTLC1P1, HSPB6, STAT6, AGL, TAB2, ITGA4, MPEG1, PYGM, FBXO40, CLIC5, OR10R2, LRRK1, SH3BP1, SRL,
MDN1, CASQ1, FMO2, RCSD1, CACNA1S, RP11-23J9.7, ERAP1, CIITA, KLF3, AC004381.8, TGFBR3, GRK2, ARAP1, ZRANB1, XYLT1, ASB2, RASGRP2, TAB3, DOCK10, PHC1, PNRC1, INPP5D, PGM5, TPT1, ENPP7P4,
FTCDNL1, CAV3, LDB3, AHNAK, YPEL2, IL17RA, ARHGAP30, AMPD1, PLXDC2, INPP4A, DYRK1A, RBM33, NSD1, CH17-472G23.4, JPH2, LEF1, TACC1, MYOZ1, HTT, KLHL41, ATXN7, ARHGAP45, MYADML2, AC013461.1, USP7
